Organism: Homo sapiens
Source: Rat Genome Database disease ontology annotations
Evidence codes: EXP inferred from experiment; IAGP association of genotype and phenotype

Genes annotated directly (2):
- IQSEC2 (IQ motif and Sec7 domain ArfGEF 2): EXP from CTD PMID:26793055; IAGP from ClinVar; IAGP from OMIM; 9 more
- SMC1A (structural maintenance of chromosomes 1A): IAGP from ClinVar PMID:26059843

Disease: non-syndromic X-linked intellectual disability 1
A non-syndromic X-linked intellectual disability characterized by moderate to severe intellectual disability in males and varying levels of intellectual disability in females that has material basis in hemizygous or heterozygous mutation in the IQSEC2 gene on chromosome Xp11.22.
Identifier: DOID:0112038
Synonyms: INTELLECTUAL DISABILITY, X-LINKED 1; MRX; MRX1; MRX18; MRX78; XLID1
Parent terms: is a non-syndromic X-linked intellectual disability; is a X-linked dominant disease
